von hippel-lindau disease
Homo sapiens, Harmonizome dataset DISEASES Text-mining Gene-Disease Association Evidence Scores

OMIM mapping confirmed by DO. [LS]. (Human Disease Ontology, DOID_14175)

Set type: disease
Association: gene-disease associations from automated text-mining of biomedical literature
Measurement: association by text-mining

Genes (131):
VHL, SDHB, SDHD, RET, SDHC, ELOC, MEN1, NF1, ELOB, CUL2, SDHAF2, TMEM127, PGLS, JADE1, HIF1A, TSC2, SDHA, RTL8C, ZNF80, MSL2, THRB, HILPDA, CHGA, ENO2, P4HA1,
EGLN1, ARPP21, DGKI, ELOA, EPOR, FH, CA9, TBXT, SEC13, PPP2R3A, CADM4, PAX8, KRT7, MID1, PRKAR1A, SKP1, NF2, SYP, INHA, RARB, CDC34, IRAK2, PTEN, CDC5L, RBX1,
FHIT, PRKN, PRCC, TUSC3, MET, RAPH1, VEGFA, BRCA1, MLST8, UPF1, CDKN2C, PKHD1, PKD1, RASSF1, SLC2A1, OXTR, PKD1P6, PEX2, MIB1, STK11, PTER, EPO, CDH13, BMP8B, CHGB,
WT1, CDKN1B, EPHB1, GATA5, SST, PRM1, PTPRF, CDKN2B, FLCN, CUL1, TFE3, KRT8, MTOR, SSB, PAX2, C1QBP, PPY, GTF2B, TP53, HEY1, MLANA, PROM1, MYO5A, EN2, EPHA7,
ASL, EGLN2, NADK, GPR15, ELL, IKBKG, FAXDC2, ARNT, MC2R, SLC16A1, CD34, CDX1, KDM6A, KLK8, PNMT, VIP, EGLN3, GFAP, CCNA1, NPHP1, RHEB, PDGFRB, PROP1, ATP1A2, HRAS,
MAGEA1, UBA52, DAXX, KIF1B, MEGF6, BMPR1A
